ACOT8
Homo sapiens, Harmonizome dataset Pathway Commons Protein-Protein Interactions

acyl-CoA thioesterase 8. The protein encoded by this gene is a peroxisomal thioesterase that appears to be involved more in the oxidation of fatty acids rather than in their formation. The encoded protein can bind to the human immunodeficiency virus-1 protein Nef, and mediate Nef-induced down-regulation of CD4 in T-cells. [provided by RefSeq, Oct 2010] (NCBI Entrez Gene Database, 10005)

Link: http://www.ncbi.nlm.nih.gov/gene/10005
Set type: interacting protein
Association: protein-protein associations from low-throughput or high-throughput protein-protein interaction data
Measurement: association by data aggregation

Genes (1051):
AAK1, AARS1, AASS, ABCB7, ABCD1, ABHD12, ACAD11, ACLY, ACOX1, ACP1, ACTB, ACTG1, ACTG2, ACTL6A, ACTN1, ACTN2, ACTN3, ACTN4, ADK, ADRM1, AFG3L2, AGK, AGPAT5, AGPS, AGRN,
AHCY, AHNAK, AIFM1, AIMP1, AIMP2, AKAP8, AKAP8L, ALAD, ALB, ALDH18A1, ALDH1B1, ALDH1L2, ALDH2, ALDH3A2, ALG1, ALYREF, ANXA2, AP1B1, AP1G1, AP2A1, AP2B1, AP3B1, APEH, APOB, ARCN1,
ARF4, ARG1, ARHGAP4, ARHGEF2, ARHGEF7, ARL1, ARL8A, ASPH, ASS1, ATAD1, ATAD3A, ATAD3C, ATG7, ATL3, ATP1A1, ATP1A2, ATP1A3, ATP1A4, ATP1B3, ATP2A1, ATP2A2, ATP2A3, ATP2B1, ATP2B2, ATP2B3,
ATP2B4, ATP4A, ATP5F1A, ATP5F1B, ATP5F1C, ATP5F1D, ATP5MF, ATP5MG, ATP5MK, ATP5PB, ATP5PD, ATP5PF, ATP5PO, ATP6V1A, ATP6V1B2, ATP6V1H, ATXN10, ATXN2L, AUP1, AURKA, AURKB, AZI2, BABAM2, BAG2, BAG6,
BAX, BCAP31, BCR, BMP2K, BSG, BUB3, BZW1, BZW2, C1QBP, C3, CAD, CALCOCO2, CALM1, CAMK2D, CAMK2G, CAMKK2, CAND1, CANX, CAP1, CAPN2, CAPZA1, CARD9, CARS1, CAT, CCDC124,
CCDC47, CCDC85C, CCN1, CCNT1, CCT2, CCT3, CCT4, CCT5, CCT6A, CCT7, CCT8, CDC37, CDC42EP1, CDC5L, CDIPT, CDK1, CDK3, CDKN2A, CEPT1, CFL1, CHCHD3, CHCHD6, CHD4, CHI3L1, CHP1,
CHTF18, CKAP4, CLGN, CLN6, CLPB, CLPP, CLPX, CLTA, CLTC, CNOT10, CNOT11, CNOT3, COL8A1, COLGALT1, COPA, COPB1, COPB2, COPE, COPG1, COPG2, CORO7, COX17, COX4I1, COX5A, COX6C,
COXFA4, CPSF6, CPT1A, CPT2, CRAT, CSDE1, CSE1L, CSNK2A1, CSTF3, CTPS1, CTPS2, CUL4A, CUL4B, CYB5B, CYB5R3, CYFIP1, CYFIP2, CYRIA, CYRIB, DAD1, DARS1, DCD, DCTN2, DDB1, DDOST,
DDR1, DDX1, DDX20, DDX21, DDX3X, DDX5, DDX52, DDX6, DECR2, DHCR24, DHCR7, DHRS4, DHRS7, DHRS7B, DHX15, DHX9, DIMT1, DLAT, DLST, DNAJA1, DNAJA2, DNAJA3, DNAJA4, DNAJB1, DNAJB11,
DNAJB6, DNAJC10, DNAJC11, DNAJC7, DNAJC9, DNM1, DNM1L, DNM2, DNM3, DOCK8, DPM1, DPYSL2, DSC1, DSG1, DSP, DST, DYNC1H1, DYNC1I2, DYNC1LI1, DYNC1LI2, DYNLL1, ECH1, ECI2, ECPAS, EEA1,
EEF1A1, EEF1A1P5, EEF1B2, EEF1D, EEF1G, EEF2, EFTUD2, EGFR, EHHADH, EIF2S1, EIF3A, EIF3B, EIF3C, EIF3D, EIF3E, EIF3F, EIF3H, EIF3I, EIF3L, EIF4A1, EIF4A2, EIF4ENIF1, EIF4G1, EIF4G3, ELAVL1,
ELMO2, ELOB, ELOC, ELP1, EMD, EP400, EPHX1, EPPK1, EPRS1, ERCC3, ERGIC1, ERGIC3, ERLIN1, ERLIN2, ERP44, ESYT1, ESYT2, ETFA, EXOC4, EXOC5, EXOSC10, FAF2, FAM162A, FAM186B, FANCD2,
FANCI, FAR1, FASN, FBL, FBXW7, FBXW8, FDFT1, FER, FKBP8, FLG2, FLNB, FOXK1, FOXK2, GAK, GALK1, GANAB, GAPDH, GARS1, GART, GATAD2A, GCDH, GCN1, GEMIN5, GFPT1, GFPT2,
GID8, GIGYF1, GLUD1, GMPS, GNA12, GNA13, GNAI2, GNAI3, GNAL, GNAO1, GNAS, GNAT3, GNB3, GNL3, GNPAT, GOLGA2, GOLGB1, GPRC5A, GRK2, GRK3, GSK3A, GSK3B, GSTK1, GTF2I, GTF3C1,
GTF3C2, GTF3C3, GTF3C4, GTF3C5, GTF3C6, H1-1, H2BC13, H4C6, HACD3, HACL1, HACL2, HADHA, HADHB, HARS1, HASPIN, HAT1, HAX1, HDAC1, HDAC2, HDAC6, HEATR1, HEATR3, HEBP1, HELLS, HIGD1A,
HM13, HNRNPA0, HNRNPA1, HNRNPA2B1, HNRNPA3, HNRNPAB, HNRNPC, HNRNPD, HNRNPDL, HNRNPF, HNRNPH1, HNRNPH2, HNRNPK, HNRNPL, HNRNPM, HNRNPR, HNRNPU, HNRNPUL1, HNRNPUL2, HRNR, HSD17B12, HSD17B4, HSDL2, HSP90AA1, HSP90AA2P,
HSP90AA4P, HSP90AB1, HSP90AB2P, HSP90AB4P, HSP90B1, HSPA1B, HSPA4, HSPA4L, HSPA5, HSPA6, HSPA8, HSPA9, HSPB1, HSPBP1, HSPD1, HSPH1, HTATSF1, HUWE1, HYOU1, IARS1, IDH1, IDH2, IDH3A, IDH3B, IDH3G,
IDS, IFIH1, IGF2BP1, IGF2BP2, IKBIP, IKBKB, IKBKE, IKBKG, ILF2, ILF3, ILKAP, IMMT, IMPDH2, IPO13, IPO4, IPO5, IPO7, IPO8, IPO9, IQGAP1, IQGAP2, IQGAP3, IRAK1, IRS4, ISG15,
ITGB2, ITGB4, JUP, KARS1, KCTD12, KDELR2, KHSRP, KIF5A, KIF5B, KIF5C, KLB, KLC1, KPNA2, KPNA4, KPNB1, KRT1, KRT10, KRT13, KRT14, KRT15, KRT16, KRT17, KRT18, KRT19, KRT2,
KRT5, KRT6A, KRT6B, KRT7, KRT73, KRT77, KRT8, KRT80, KRT9, KRTCAP2, KTN1, LAGE3, LAMP1, LANCL1, LARP1, LARS1, LCP1, LETM1, LGALS3BP, LMAN1, LMAN2, LMNA, LONP1, LONP2, LPCAT1,
LPCAT2, LRPPRC, LRRC8C, LYPLAL1, LZTR1, M6PR, MAD2L1, MAGED1, MAGED2, MAIP1, MAP3K11, MAPK1, MAPK14, MAPK8, MAPKAP1, MARK1, MARK2, MARK3, MARK4, MARS1, MAT2A, MATR3, MAX, MBD3, MCM2,
MCM4, MCM6, MCM7, MELK, MET, MGME1, MICOS13, MLF2, MLLT11, MMS19, MOGS, MRE11, MRPS22, MRPS34, MSH2, MSH3, MSH6, MTA1, MTA2, MTCH1, MTHFD2, MTREX, MVP, MYBBP1A, MYC,
MYH9, MYO1E, MYO1F, MYO5C, MYO9A, MYO9B, NAP1L1, NAT10, NCAPG, NCKAP1L, NCSTN, NDUFA13, NDUFA5, NDUFA8, NDUFAF3, NDUFAF4, NDUFS1, NDUFS2, NDUFS3, NDUFS7, NEDD8, NEK9, NIBAN1, NIP7, NIPSNAP1,
NMT1, NOMO1, NOMO3, NONO, NOP2, NOP56, NPM1, NQO2, NRDC, NSF, NSUN2, NUCLEOLIN, NUMA1, NUP133, NUP153, NUP205, NUP93, OAT, OGDH, OGDHL, OLA1, OPLAH, OSBPL8, OSGEP, OTULINL,
P4HA1, PABPC1, PABPC3, PABPC4, PAICS, PARP1, PCBP1, PCBP2, PCNA, PCYOX1, PDCD6IP, PDHA1, PDHB, PDIA6, PDPK1, PECR, PELO, PEX10, PEX12, PEX13, PEX14, PEX2, PEX5, PEX7, PFKL,
PFKP, PGRMC1, PGRMC2, PHB1, PHB2, PHGDH, PHLDB3, PI4KA, PIM1, PKM, PKN1, PKN2, PLAA, PLEC, PLIN3, PLK1, PLOD1, PLOD3, PLS1, PLS3, PNKD, POLD1, POLDIP2, POLE, POLR2A,
POLR2B, POLR2H, PPA2, PPP1CA, PPP1CB, PPP1CC, PPP2CA, PPP2CB, PPP2R1A, PPP2R1B, PPP2R2A, PPP2R5C, PPP2R5E, PPP6C, PPP6R3, PPT1, PRDX1, PRDX4, PRKAA1, PRKAA2, PRKAB1, PRKAB2, PRKACA, PRKACB, PRKAG1,
PRKAG2, PRKCA, PRKCD, PRKDC, PRMT1, PRMT5, PRPF19, PRPF4, PRPF6, PRPF8, PRR4, PSMA1, PSMA2, PSMA3, PSMA4, PSMA5, PSMA6, PSMA7, PSMB1, PSMB3, PSMB4, PSMB5, PSMC1, PSMC2, PSMC3,
PSMC4, PSMC5, PSMC6, PSMD1, PSMD11, PSMD12, PSMD13, PSMD14, PSMD2, PSMD3, PSMD4, PSMD6, PSMD7, PSME4, PTBP1, PTGES2, PTGR3, PTK2B, PTPN14, PTRH2, PUF60, QARS, RAB10, RAB11A, RAB14,
RAB1B, RAB21, RAB5C, RAB6A, RAB7A, RACK1, RAD23A, RAD50, RAF1, RANBP1, RANBP2, RANBP9, RANGAP1, RARS1, RBBP4, RBBP7, RBMX, RCN2, RFC2, RFC3, RFC5, RFT1, RHBDD2, RNF2, RNGTT,
RNH1, RNPEP, RPL10, RPL10A, RPL11, RPL12, RPL13, RPL13A, RPL14, RPL15, RPL17, RPL18, RPL18A, RPL19, RPL21, RPL22, RPL23, RPL23A, RPL24, RPL26, RPL27, RPL29, RPL3, RPL30, RPL31,
RPL35, RPL36, RPL4, RPL5, RPL6, RPL7, RPL7A, RPL8, RPLP0, RPLP1, RPLP2, RPN1, RPN2, RPP30, RPS10, RPS11, RPS12, RPS13, RPS14, RPS15A, RPS16, RPS18, RPS19, RPS2, RPS20,
RPS23, RPS24, RPS25, RPS26, RPS27, RPS28, RPS3, RPS3A, RPS4X, RPS5, RPS6, RPS6KA1, RPS6KA2, RPS6KA3, RPS6KA4, RPS6KA6, RPS7, RPS8, RPS9, RPSA, RRBP1, RRM1, RUVBL1, RUVBL2, S100A11,
SACK1H, SACM1L, SARS1, SART3, SCAMP3, SCCPDH, SCFD2, SCO2, SCYL1, SDF2L1, SDF4, SDHA, SEC22B, SEC23B, SEC61A1, SEC61B, SEC63, SERBP1, SERPINB12, SERPINB8, SERPINH1, SF3A1, SF3B1, SF3B2, SF3B3,
SF3B4, SFPQ, SFXN1, SFXN3, SH3BP1, SHOC2, SIK2, SIK3, SKP1, SLC16A1, SLC1A5, SLC25A1, SLC25A10, SLC25A11, SLC25A12, SLC25A13, SLC25A18, SLC25A19, SLC25A21, SLC25A22, SLC25A24, SLC25A3, SLC25A33, SLC25A4, SLC25A5,
SLC25A6, SLC2A1, SLC37A4, SLC39A7, SLC3A2, SLC7A5, SLIT2, SMARCA4, SMARCA5, SMARCB1, SMARCC1, SMC2, SMC3, SMC4, SNRNP200, SNRNP40, SNRPA1, SNRPB2, SNRPD2, SNRPD3, SNRPE, SNRPF, SPR, SPTAN1, SPTBN1,
SPTLC1, SQOR, SQSTM1, SRP14, SRPRA, SRPRB, SRSF2, SSR1, SSR3, SSR4, ST13, STAT1, STAT2, STAT3, STIP1, STK10, STK3, STK33, STK4, STOML2, STT3A, STUB1, STXBP2, SUB1, SUCLG1,
SUMO1, SUN2, SURF4, SV2A, SYK, SYNCRIP, SYNE1, SYNGR1, SYNJ2BP, TAF1, TAGLN2, TANK, TARS1, TARS2, TBK1, TCP1, TECR, TFRC, THOC2, TIMM10, TIMM13, TIMM23, TIMM50, TIMMDC1, TM9SF2,
TMED10, TMED2, TMEM109, TMEM205, TMEM33, TMPO, TMX1, TNIK, TNK1, TNK2, TNPO1, TNPO2, TNPO3, TNS2, TOMM22, TOMM70, TOP1, TOP2A, TP53, TP53BP1, TPP1, TPR, TRAFD1, TRAP1, TRIM28,
TRIP13, TRMT1L, TRRAP, TTC1, TTC27, TTN, TUBA1A, TUBA1B, TUBA1C, TUBA4A, TUBAL3, TUBB, TUBB1, TUBB2A, TUBB2B, TUBB3, TUBB4A, TUBB4B, TUBB6, TUBB8, TUBG1, TUBGCP2, TUFM, TXN, TYSND1,
U2SURP, UBA1, UBA52, UBA7, UBC, UBE2C, UBE2S, UBE3C, UBR2, UFL1, ULK3, UPF1, UQCRC1, UQCRC2, USP15, USP7, UTRN, VAMP3, VAPA, VARS1, VAT1, VCP, VDAC1, VDAC2, VIM,
VPS35, WASHC5, WDR6, WDR77, XPO1, XPO4, XPO5, XPO7, XPOT, XRCC4, XRCC5, XRCC6, XRN1, XRN2, YBX1, YWHAB, YWHAE, YWHAG, YWHAQ, YWHAZ, ZMPSTE24, ZNF121, ZNF281, ZNF326, ZNG1F,
ZWILCH
